# artery vasodilation involved in baroreceptor response to increased systemic arterial blood pressure

Organism: Mus musculus
Source: Gene Ontology annotations
Aspect: biological process
Evidence codes: IMP mutant phenotype

An increase in the internal diameter of an artery, triggered by vasomotor suppression, during the chemoreceptor response to decreased blood pressure.

Genes annotated directly (1):
- Calca (calcitonin/calcitonin-related polypeptide, alpha): acts upstream of or within, IMP PMID:11717154

Identifier: GO:0001984
Synonyms: vasodilation of artery involved in baroreceptor response to increased systemic arterial blood pressure
Parent terms: is a vasodilation; part of baroreceptor response to increased systemic arterial blood pressure
